Disease: Respiratory Paralysis
Species: Homo sapiens
Database: Rat Genome Database disease ontology annotations
Description: Complete or severe weakness of the muscles of respiration. This condition may be associated with MOTOR NEURON DISEASES; PERIPHERAL NERVE DISEASES; NEUROMUSCULAR JUNCTION DISEASES; SPINAL CORD DISEASES; injury to the PHRENIC NERVE; and other disorders.
Identifier: DOID:9000292
Synonyms: Diaphragmatic Paralysis; Muscle Paralyses, Respiratory; Respiratory Muscle Paralysis
Parent terms: is a respiratory failure; is a Paralysis
Evidence codes: IAGP association of genotype and phenotype

Genes annotated directly (1):
- IGHMBP2 (immunoglobulin mu DNA binding protein 2): IAGP from ClinVar PMID:28492532
